Set: Retinol
Species: Homo sapiens
Database: Harmonizome dataset MW Enzyme Metabolite Associations
Description: A retinoid consisting of 3,7-dimethylnona-2,4,6,8-tetraen-1-ol substituted at position 9 by a 2,6,6-trimethylcyclohex-1-en-1-yl group (geometry of the four exocyclic double bonds is not specified). (Chemical Entities of Biological Interest Ontology, CHEBI_50211)
Link: https://www.kegg.jp/entry/C00473
Set type: metabolite
Association: protein-metabolite associations from low-throughput or high-throughput metabolomics studies
Measurement: association by data aggregation

Genes (21):
ADH1A ADH1B ADH1C ADH4 ADH6 ADH7 DGAT1 DHRS3 DHRS4 DHRS9 HSD17B6 LRAT PNPLA4 RDH10 RDH11 RDH12 RDH13 RDH16 RDH8 RETSAT SDR16C5
